# pathogenic Escherichia coli infection pathway

Organism: Rattus norvegicus
Source: Rat Genome Database Pathway Ontology annotations
Evidence codes: ISO sequence orthology

The pathogenic Escherichia coli strains EPEC and EHEC (enteropathogenic and enterohemorrhagic E. coli, respectively) can cause severe food poisoning in humans. The non-pathogenic strains are part of the gut normal flora with beneficial contributions for the host.

Genes annotated directly (1):
- Slc6a4 (solute carrier family 6 member 4): ISO PMID:19747920

Identifier: PW:0001041
Synonyms: pathogenic E. coli infection pathway
Parent terms: is a infectious disease pathway
